# cartilage development (GO:0051216)

Organism: Mus musculus
Source: miEAA, GO Annotations indirect mature

microRNAs (166):
mmu-let-7b-5p, mmu-let-7e-5p, mmu-miR-100-5p, mmu-miR-101a-3p, mmu-miR-101b-3p, mmu-miR-105, mmu-miR-106a-5p, mmu-miR-106b-5p, mmu-miR-107-3p, mmu-miR-10a-5p, mmu-miR-10b-5p, mmu-miR-1195, mmu-miR-1199-5p, mmu-miR-122-5p, mmu-miR-124-3p, mmu-miR-124-5p, mmu-miR-129-5p, mmu-miR-1306-5p, mmu-miR-130a-3p, mmu-miR-130b-3p, mmu-miR-132-3p, mmu-miR-135a-5p, mmu-miR-136-5p, mmu-miR-139-5p, mmu-miR-141-3p,
mmu-miR-144-3p, mmu-miR-145a-5p, mmu-miR-149-5p, mmu-miR-155-5p, mmu-miR-15a-5p, mmu-miR-17-3p, mmu-miR-17-5p, mmu-miR-181a-5p, mmu-miR-185-5p, mmu-miR-186-5p, mmu-miR-1894-5p, mmu-miR-1943-5p, mmu-miR-1958, mmu-miR-196a-5p, mmu-miR-196b-5p, mmu-miR-199a-3p, mmu-miR-199a-5p, mmu-miR-19b-3p, mmu-miR-1a-3p, mmu-miR-1b-5p, mmu-miR-200a-3p, mmu-miR-200b-3p, mmu-miR-200c-3p, mmu-miR-202-3p, mmu-miR-202-5p,
mmu-miR-206-3p, mmu-miR-208a-3p, mmu-miR-20a-5p, mmu-miR-20b-5p, mmu-miR-210-3p, mmu-miR-2183, mmu-miR-219a-5p, mmu-miR-21a-5p, mmu-miR-223-3p, mmu-miR-23a-3p, mmu-miR-23b-3p, mmu-miR-24-2-5p, mmu-miR-24-3p, mmu-miR-26a-5p, mmu-miR-27a-3p, mmu-miR-27b-3p, mmu-miR-297a-5p, mmu-miR-297b-3p, mmu-miR-298-5p, mmu-miR-29a-3p, mmu-miR-29b-3p, mmu-miR-301a-3p, mmu-miR-301b-3p, mmu-miR-3061-5p, mmu-miR-3065-5p,
mmu-miR-3082-5p, mmu-miR-3089-5p, mmu-miR-3098-5p, mmu-miR-30a-5p, mmu-miR-30b-5p, mmu-miR-30c-5p, mmu-miR-30d-5p, mmu-miR-30e-5p, mmu-miR-31-5p, mmu-miR-3100-5p, mmu-miR-3102-5p, mmu-miR-323-5p, mmu-miR-324-3p, mmu-miR-329-3p, mmu-miR-335-3p, mmu-miR-335-5p, mmu-miR-339-5p, mmu-miR-340-5p, mmu-miR-342-3p, mmu-miR-343, mmu-miR-344d-3p, mmu-miR-344e-3p, mmu-miR-3473a, mmu-miR-3473c, mmu-miR-3474,
mmu-miR-34b-5p, mmu-miR-34c-5p, mmu-miR-362-3p, mmu-miR-362-5p, mmu-miR-369-3p, mmu-miR-374b-5p, mmu-miR-377-3p, mmu-miR-384-5p, mmu-miR-3968, mmu-miR-410-3p, mmu-miR-425-5p, mmu-miR-429-3p, mmu-miR-431-5p, mmu-miR-434-3p, mmu-miR-448-3p, mmu-miR-450b-3p, mmu-miR-466a-3p, mmu-miR-466b-3p, mmu-miR-466c-3p, mmu-miR-466d-3p, mmu-miR-466e-3p, mmu-miR-466f-3p, mmu-miR-466i-3p, mmu-miR-466l-3p, mmu-miR-466m-3p,
mmu-miR-466o-3p, mmu-miR-466p-3p, mmu-miR-466q, mmu-miR-467f, mmu-miR-467g, mmu-miR-486a-5p, mmu-miR-499-5p, mmu-miR-503-5p, mmu-miR-509-5p, mmu-miR-5101, mmu-miR-5107-5p, mmu-miR-511-3p, mmu-miR-5126, mmu-miR-5135, mmu-miR-541-5p, mmu-miR-582-5p, mmu-miR-590-3p, mmu-miR-615-5p, mmu-miR-665-3p, mmu-miR-669c-3p, mmu-miR-669e-5p, mmu-miR-669f-3p, mmu-miR-669h-3p, mmu-miR-669i, mmu-miR-669j,
mmu-miR-669k-3p, mmu-miR-675-3p, mmu-miR-684, mmu-miR-695, mmu-miR-706, mmu-miR-709, mmu-miR-712-5p, mmu-miR-721, mmu-miR-741-3p, mmu-miR-758-3p, mmu-miR-760-5p, mmu-miR-875-5p, mmu-miR-882, mmu-miR-9-5p, mmu-miR-99a-5p, mmu-miR-99b-5p
